Phenotype: meiotic prophase I
Species: Drosophila melanogaster
Database: FlyBase phenotype annotations (phenotypic class, or the anatomical structure affected)

Genes whose perturbation gives this phenotype (2):
- east (enhanced adult sensory threshold): east<hop-7> PMID:12665554
- tsr (twinstar): tsr<1> PMID:8522587; tsr<2> PMID:8522587
